Organism: Homo sapiens
Source: CellMarker 2.0
Tissue: Blood
Condition: normal

Marker genes (10):
- ANXA1 (annexin A1): experiment (PMID 32796814)
- AQP3 (aquaporin 3 (Gill blood group)): experiment (PMID 34899693)
- CD3: experiment (PMID 35027754)
- CD3E (CD3 epsilon subunit of T-cell receptor complex): experiment (PMID 32796814)
- CD4 (CD4 molecule): experiment (PMID 32796814, 35027754)
- CD45RO: experiment (PMID 34183838)
- CD69 (CD69 molecule): experiment (PMID 34899693)
- IL2RA (interleukin 2 receptor subunit alpha): reported as CD25; experiment (PMID 35027754)
- IL7R (interleukin 7 receptor): reported as CD127; experiment (PMID 31697649, 32796814)
- S1PR1 (sphingosine-1-phosphate receptor 1): experiment (PMID 32796814)

Cell type: Memory CD4+ T cell, Blood
Cell Ontology: CL:0000897
Papers: Follicular T helper(Th) cell shape the HCV-specific CD4+ T cell repertoire after virus elimination. The Journal of clinical investigation 2019 (PMID 31697649) | Adaptive immune responses to SARS-CoV-2 infection in severe versus mild individuals. Signal transduction and targeted therapy 2020 (PMID 32796814) | Inherited PD-1 deficiency underlies tuberculosis and autoimmunity in a child. Nature medicine 2021 (PMID 34183838) | Single-Cell Immunogenomic Approach Identified SARS-CoV-2 Protective Immune Signatures in Asymptomatic Direct Contacts of COVID-19 Cases. Frontiers in immunology 2021 (PMID 34899693) | T cell characteristics associated with toxicity to immune checkpoint blockade in patients with melanoma. Nature medicine 2022 (PMID 35027754)
